# L-aspartate biosynthetic process

Organism: Rattus norvegicus
Source: Gene Ontology annotations
Aspect: biological process
Evidence codes: IBA biological aspect of ancestor; ISO sequence orthology

The chemical reactions and pathways resulting in the formation of aspartate, the anion derived from aspartic acid, 2-aminobutanedioic acid.

Genes annotated directly (3):
- Aspa (aspartoacylase): involved in, ISO
- Got1 (glutamic-oxaloacetic transaminase 1): acts upstream of or within, ISO | involved in, IBA
- Got2 (glutamic-oxaloacetic transaminase 2): acts upstream of or within, ISO

Identifier: GO:0006532
Synonyms: aspartate anabolism; aspartate biosynthesis; aspartate formation; aspartate synthesis
Parent terms: is a aspartate metabolic process; is a aspartate family amino acid biosynthetic process; is a dicarboxylic acid biosynthetic process
